Organism: Homo sapiens
Source: DGIdb

Targets (5):
- SSTR5 (somatostatin receptor 5): inhibitor; GuideToPharmacology
- SSTR1 (somatostatin receptor 1): inhibitor; GuideToPharmacology
- SSTR2 (somatostatin receptor 2): inhibitor; GuideToPharmacology
- SSTR3 (somatostatin receptor 3): inhibitor; GuideToPharmacology
- SSTR4 (somatostatin receptor 4): inhibitor; GuideToPharmacology

Compound: BIM 23627
